SCRT2 (scratch family transcriptional repressor 2)
Homo sapiens, ChEA3 tissue library, innate immunity

Content: genes co-expressed with the factor in samples of this tissue

Co-expressed genes (300):
SBK1, NKAIN1, SLC22A17, JPH4, DPYSL5, MEX3A, CACNG7, CORO2B, CACNG4, APLP1, MCF2L, TMEM59L, KCNQ2, LRRC4B, ADGRB2, PRR36, CNTFR, ZNF423, STMN3, GRIK5, CRMP1, BRSK2, NCAN, EFNB3, ZNF853,
SALL2, MAPT, PALM, ATP1A3, SEPTIN3, NSG2, GNAO1, DPYSL4, CLIP3, B4GALNT4, POU3F3, ST8SIA2, RAB6B, L1CAM, SYT13, PODXL2, TFAP2B, LMX1B, SOX2, PCDHGB6, MLLT11, NRXN2, DOK4, ATCAY, TRIM67,
ADCYAP1, APC2, MAGED4, SV2A, PCSK1N, NLGN2, RGMB, TSPAN11, BRSK1, KIF1A, DAB2IP, GOLGA2P7, PDZD4, B3GAT1, PSD2, GNG3, ABCA3, SLAIN1, NDRG4, AUTS2, APBA2, DISP3, CD24, CACNA1H, CNIH2,
DNER, KIF3C, ISLR2, SOBP, AGAP1, NFIX, MAPK8IP1, SEPTIN5, LMTK3, SYT11, STMN2, OLFM1, CALB2, ZIC1, DCLK2, DPYSL3, SEMA5B, RND2, RGMA, TUBB3, CTXN1, ADGRG1, RAB3A, NYAP1, ADGRL1,
GPM6A, UBE2QL1, PIP4K2B, B4GAT1, CADM4, NREP, ADCY5, MAST1, RBFOX2, FMN2, RGS8, FGF11, SEMA6A, NMNAT2, MAP6, CASTOR3P, FEZ1, NOVA1, IGDCC4, MARCHF4, PKIA, SCN3B, SNCAIP, CPLX2, KLHDC8A,
NNAT, TUB, SGCE, ZIC4, BSN, POU3F2, SHC3, FAM171A2, WNK2, SIX2, PTPRF, KIF5A, PNMA8A, ATAT1, NAP1L3, EBF2, NLGN3, INA, PIANP, GPC2, NOVA2, SLC17A6, DDR1, DPP10, BOC,
TUBB2B, CPE, TMEM108, MORN4, NRCAM, TAGLN3, CCDC184, MN1, JAM2, PLPPR4, POU4F1, MAGED4B, C14orf132, SERTAD4, PTPRD, REEP1, PAM, STMN4, NHLH2, LLGL1, SEMA6D, VANGL2, NGRN, PGAP4, GNG2,
BCL9, ARHGEF25, CACHD1, MEGF8, SMIM10L2A, PLXNB3, SNAP91, ELMOD1, DCX, ARHGAP35, MPP2, CASKIN1, PTPRN2, DZIP1, LHFPL4, FRRS1L, GDAP1L1, TCAF1, PXDNL, CDK5R1, ADCY1, GRIA1, KIF26B, SHROOM2, ABAT,
RCOR2, FAM171A1, TTYH1, DDAH1, MAPK10, ZNF536, TUBB4A, TUBB2A, NPAS3, USP22, TSPAN7, ACTL6B, ROBO1, DBN1, SRCIN1, NLGN4X, ZNF532, KIAA1549, ANK2, KIAA0408, LRRC55, IRX2, IGFBP2, CTNND2, LYPD1,
CBLN1, LDB2, CELSR3, NCAM2, NFASC, CTNNA2, SEZ6L, SCHIP1, TMEM35A, TMEM178A, PCDHB2, MOXD1, SLC10A4, CELF5, EBF3, PHF21B, CELSR2, CADM3, SCD5, SLIT1, CELF3, ENO2, SOX11, SNAP25, ATP6V1G2,
CEND1, EN1, MAGI1, TMEM132C, PJA1, NXPH4, PAK5, CSPG5, PPP2R2B, ADGRB3, NUDT11, CDH4, DNALI1, ELAVL4, ABI2, KIAA1549L, RBFOX1, DLG5, CHL1, TTC3, XKR7, KIF5C, IL17RD, CHST10, RP5-1187M17.10,
ZFTA, STOX2, CDH2, LRRTM2, ELAVL2, SRGAP3, GPRASP2, SDK1, FNBP1L, SPTBN2, ZNF521, VAT1L, KAZN, MTSS2, MYT1L, CRIP2, GPM6B, ROBO2, FHL1, NACAD, PCGF2, GDPD2, SORBS1, PNMA2, DCHS1
